Relations of Homo sapiens SF3B4 in MSigDB transcription factor motif sets, through Pathway Commons

SF3B4 has its expression controlled by ELK1; ESRRA; ETV7; FOXO4; GABPA; GABPB1; GABPB2; LEF1; NR3C1; PDX1; SP1; STAT1; STAT5A; STAT6.